GO term: cell surface toll-like receptor signaling pathway
Species: Bos taurus
Database: Gene Ontology annotations
Description: The series of molecular signals initiated by a ligand binding to a cell surface pattern recognition receptor (PRR) of the toll-like family.
Identifier: GO:0140895
Synonyms: cell surface TLR signaling pathway
Parent terms: is a cell surface pattern recognition receptor signaling pathway
Child terms with annotated genes: toll-like receptor 2 signaling pathway (2); toll-like receptor 4 signaling pathway (16)
Aspect: biological process
Evidence codes: IEA electronic annotation

Genes annotated directly (1):
- RIPK2 (receptor interacting serine/threonine kinase 2): involved in, IEA

Further genes annotated to more specific terms (17):
- CD14 (CD14 molecule)
- ECSIT (ECSIT signaling integrator)
- IRAK1 (interleukin 1 receptor associated kinase 1)
- LY96 (lymphocyte antigen 96)
- MYD88 (MYD88 innate immune signal transduction adaptor)
- NMI (N-myc and STAT interactor)
- PRKCE (protein kinase C epsilon)
- RAB11FIP2 (RAB11 family interacting protein 2)
- RELA (RELA proto-oncogene, NF-kB subunit)
- S100A14 (S100 calcium binding protein A14)
- TBK1 (TANK binding kinase 1)
- TICAM1 (TIR domain containing adaptor molecule 1)
- TICAM2 (TIR domain containing adaptor molecule 2)
- TIRAP (TIR domain containing adaptor protein)
- TLR4 (toll like receptor 4)
- TNIP2 (TNFAIP3 interacting protein 2)
- TRAF6 (TNF receptor associated factor 6)
